Compound: GNF-PF-2893
Species: Homo sapiens
Database: DSigDB
Evidence: PubChem bioassay activity

Targets (23):
- APAF1 (apoptotic peptidase activating factor 1)
- BAZ2B (bromodomain adjacent to zinc finger domain 2B): Potency 14.1254 uM
- CASP3 (caspase 3): IC50 18.1 uM
- CBX1 (chromobox 1): Potency 17.7828 uM
- DUSP3 (dual specificity phosphatase 3)
- GFER (growth factor, augmenter of liver regeneration)
- GMNN (geminin DNA replication inhibitor): Potency 7.3078 uM
- GSTO1 (glutathione S-transferase omega 1)
- HCRTR1 (hypocretin receptor 1)
- IL1B (interleukin 1 beta)
- MLLT3 (MLLT3 super elongation complex subunit)
- NCOR2 (nuclear receptor corepressor 2): IC50 0.50339 uM
- NR2E3 (nuclear receptor subfamily 2 group E member 3): IC50 0.74825 uM
- PADI4 (peptidyl arginine deiminase 4)
- PLA2G7 (phospholipase A2 group VII)
- PPARG (peroxisome proliferator activated receptor gamma): IC50 0.50339 uM
- PPME1 (protein phosphatase methylesterase 1)
- PRMT1 (protein arginine methyltransferase 1)
- PSIP1 (PC4 and SRSF1 interacting protein 1)
- SENP8 (SUMO peptidase family member, NEDD8 specific): IC50 7.02 uM; IC50 7.83 uM
- TDP1 (tyrosyl-DNA phosphodiesterase 1): Potency 16.3601 uM; Potency 20.5962 uM
- TSHR (thyroid stimulating hormone receptor): Potency 30.1313 uM
- USP1 (ubiquitin specific peptidase 1): Potency 17.7828 uM
